Organism: Drosophila melanogaster
Source: Gene Ontology annotations
Aspect: biological process
Evidence codes: IBA biological aspect of ancestor

Genes annotated directly (1):
- nSMase (neutral sphingomyelinase): involved in, IBA

Further genes annotated to more specific terms (5):
CG15533, CG15534, CG3376, CG6962, SMSr

GO term: sphingomyelin metabolic process
The chemical reactions and pathways involving sphingomyelin, N-acyl-4-sphingenyl-1-O-phosphorylcholine, any of a class of phospholipids in which the amino group of sphingosine is in amide linkage with one of several fatty acids, while the terminal hydroxyl group of sphingosine is esterified to phosphorylcholine.
Identifier: GO:0006684
Synonyms: sphingomyelin metabolism
Parent terms: is a phospholipid metabolic process; is a sphingolipid metabolic process
Child terms with annotated genes: sphingomyelin catabolic process (4); sphingomyelin biosynthetic process (1)
